# WAY-628769

Organism: Homo sapiens
Source: Probes & Drugs

Targets (7):
- ALDH1A1 (aldehyde dehydrogenase 1 family member A1): biochemical pActivity 6.95
- AMPC: biochemical pActivity 6.2
- KMT2A (lysine methyltransferase 2A): biochemical pActivity 4.9
- MEN1 (menin 1): biochemical pActivity 4.9
- RORC (RAR related orphan receptor C): biochemical pActivity 5.15
- TP53 (tumor protein p53): biochemical pActivity 4.6
- TSHR (thyroid stimulating hormone receptor): biochemical pActivity 5.3
